# DNA polymerase activity

Organism: Escherichia coli K-12
Source: Gene Ontology annotations
Aspect: molecular function
Evidence codes: EXP inferred from experiment; IEA electronic annotation

Catalysis of the reaction: a 2'-deoxyribonucleoside 5'-triphosphate + DNA(n) = diphosphate + DNA(n+1).

Genes annotated directly (1):
- dnaE (DNA polymerase III subunit alpha): enables, EXP PMID:2932432; IEA

Genes annotated directly: enables, IEA (9):
dinB, dnaQ, holA, holB, holC, holD, holE, polA, polB

Further genes annotated to more specific terms (3):
umuC dnaN umuD

Identifier: GO:0034061
Parent terms: is a nucleotidyltransferase activity; is a catalytic activity, acting on DNA
Child terms with annotated genes: DNA-directed DNA polymerase activity (13)
